# PD150612

Organism: Homo sapiens
Source: Probes & Drugs

Targets (17):
- APEX1 (apurinic/apyrimidinic endodeoxyribonuclease 1): biochemical pActivity 5.0
- BLM (BLM RecQ like helicase): biochemical pActivity 4.95
- FABI: biochemical pActivity 4.45
- GAA (alpha glucosidase): biochemical pActivity 4.45
- HSD17B10 (hydroxysteroid 17-beta dehydrogenase 10): biochemical pActivity 5.0
- HTT (huntingtin): biochemical pActivity 5.45
- KDM4E (lysine demethylase 4E): biochemical pActivity 4.78
- KMT2A (lysine methyltransferase 2A): biochemical pActivity 4.6
- MAPT (microtubule associated protein tau): biochemical pActivity 4.8
- MEN1 (menin 1): biochemical pActivity 4.6
- MMP1 (matrix metallopeptidase 1): biochemical pActivity 4.66
- POLB (DNA polymerase beta): biochemical pActivity 5.35
- POLH (DNA polymerase eta): biochemical pActivity 4.97
- RECQL (RecQ like helicase): biochemical pActivity 4.75
- RORC (RAR related orphan receptor C): biochemical pActivity 5.12
- TGR: biochemical pActivity 4.55
- XDH (xanthine dehydrogenase): biochemical pActivity 4.5
